# box H/ACA telomerase RNP complex

Organism: Homo sapiens
Source: Gene Ontology annotations
Aspect: cellular component
Evidence codes: IDA direct assay; TAS traceable author statement

A box H/ACA ribonucleoprotein complex that contains the RNA component of vertebrate telomerase, the enzyme essential for the replication of chromosome termini in most eukaryotes. This ribonucleoprotein complex is a structural box H/ACA RNP, which does not have the catalytic pseudouridylation function shared by the majority of H/ACA RNPs present in the cell.

Genes annotated directly (4):
- DKC1 (dyskerin pseudouridine synthase 1): part of, IDA PMID:18082603; TAS PMID:22527283
- GAR1 (GAR1 ribonucleoprotein): part of, IDA PMID:10757788; TAS PMID:22527283
- NHP2 (NHP2 ribonucleoprotein): part of, IDA PMID:18082603; TAS PMID:22527283
- NOP10 (NOP10 ribonucleoprotein): part of, IDA PMID:18082603; TAS PMID:22527283

Identifier: GO:0090661
Parent terms: is a box H/ACA RNP complex; is a nuclear protein-containing complex; part of telomerase holoenzyme complex
